Disease: peliosis hepatis
Species: Rattus norvegicus
Database: Rat Genome Database disease ontology annotations
Description: A vascular disease of the LIVER characterized by the occurrence of multiple blood-filled CYSTS or cavities. The cysts are lined with ENDOTHELIAL CELLS; the cavities lined with hepatic parenchymal cells (HEPATOCYTES). Peliosis hepatis has been associated with use of anabolic steroids (ANABOLIC AGENTS) and certain drugs.
Identifier: DOID:914
Synonyms: hepatic peliosis
Parent terms: is a hepatic vascular disease
Evidence codes: ISO sequence orthology

Genes annotated directly (1):
- F2rl3 (F2R like thrombin or trypsin receptor 3): ISO from CTD PMID:20974703
